Compound: FLUDROCORTISONE ACETATE
Species: Homo sapiens
Database: DSigDB
Evidence: approved drug, PubChem bioassay activity

Targets (2):
- NR3C1 (nuclear receptor subfamily 3 group C member 1): IC50 0.02 uM
- NR3C2 (nuclear receptor subfamily 3 group C member 2)
